Organism: Rattus norvegicus
Source: Gene Ontology annotations
Aspect: molecular function
Evidence codes: IEA electronic annotation; ISO sequence orthology

Genes annotated directly (1):
- Il3ra: enables, IEA; ISO

GO term: interleukin-3 receptor activity
Combining with interleukin-3 and transmitting the signal from one side of the membrane to the other to initiate a change in cell activity.
Identifier: GO:0004912
Synonyms: IL-3 receptor activity; IL-3R
Parent terms: is a cytokine receptor activity
